Therapeutic Target Database, clinical trial target

Drugs by highest clinical status
Phase 2/3: V-710

Function: Seems to function as the primary receptor for hemoglobin since its inactivation inhibits the ability of S.aureus to bind hemoglobin. Binds hemoglobin in a dose-dependent way. Required for S.aureus growth using hemoglobin as the sole iron source. Also required for virulence. IsdA and/or IsdB promote resistance to hydrogen peroxide and killing by neutrophils.
Synonyms: isdB; Staphylococcus aureus surface protein J; Staphylococcal ironregulated protein H; Ironregulated surface determinant protein B; Furregulated protein B
Gene: Stap-coc isdB
Target: Staphylococcus Iron-regulated surface determinant B (Stap-coc isdB)
